ZNF608 (zinc finger protein 608)
Homo sapiens, ChEA3 tissue library, upper GI

Content: genes co-expressed with the factor in samples of this tissue

Co-expressed genes (300):
PPIEL, RSU1P3, DNM1P51, SLC30A5, MYH2, C1QTNF3-AMACR, TTN, VPS11, FGL1, MYH7, RP11-106M3.2, STRIP1, SCAMP1, TAOK1, RP11-23J9.7, AC092835.2, ORM1, MYBPC1, MYOT, PRSS51, PPP1R2, ADH1A, RP11-403F21.4, BP-2171C21.2, BMS1P2,
ARHGEF25, BLID, SERTM2, BMS1P7, RNY4P13, NUS1P2, UHRF2P1, CH17-478G19.2, UBE2L2, TRIOBP, TMSB4XP6, RP11-382B18.5, HSD3BP5, PGBD4P3, RP5-1173I20.1, AP005242.1, RP11-100G15.12, RP11-885B4.2, RBBP4P2, C8B, GPR79P, MRPS6P2, RP11-84A14.6, ENPP7P4, OR5BK1P,
MT1DP, PPP1R2P1, CTD-2285G11.1, AC025263.3, SIGLEC22P, RP11-23J9.6, ZFP90, DEFB109B, CYP4A26P, RP11-69H7.2, RP11-141C7.5, TRGV2, RP11-1036E20.7, AQP2, RP11-403I13.9, BMS1P1, RP11-15B24.3, RP11-369J21.13, AC007272.3, BMS1P21, CASP8AP2, RBMY2CP, RBMY2DP, PDZK1P1, ACOT6,
PCBP2P1, RP11-58C22.1, TRBV27, RP11-119D9.4, KRT18P60, CTD-2547E10.6, RP11-231I13.2, RP11-645C24.4, AC003958.1, KRT41P, RBMY2BP, C3orf85, OOSP1, AC010642.2, RP11-1221G12.2, RP11-193F5.4, SFTA3, CLDN34, RP11-303G3.6, AC018804.6, REG3G, AC114737.3, NBPF5P, RP11-403P17.5, AC004381.8,
RP11-274B21.13, OR52V1P, IGHGP, RP11-690I21.3, RP11-236F9.2, AGAP13P, DPPA2P4, PARP4P3, IGKJ2, AC096579.13, C5orf67, HHATL, TPBGL, WHR1B, RP4-631H13.6, OR1H1P, CPO, RP11-132M7.2, UBE2L4, RP11-96A1.4, ZNF512, IMPA1P1, ANTXRLP1, RP3-511B24.5, OR6E1P,
GRIFIN, DDIT4L, SAA4, OR5BT1P, OR7E28P, TRGV1, RP11-495P10.10, CYP4F25P, ANKRD20A17P, AL450992.6, IGKJ1, CSPG4P5, MED28P7, AC131097.4, RP11-157L3.6, RP13-210D15.9, KRTAP5-2, NUP210P3, TSSK1B, SNX18P26, AC007389.1, ANKRD18CP, LDC1P, PSPC1P1, RP11-392E22.5,
ADAM21, RP11-119F19.4, RP11-848G14.2, ANTXRL, OR8T1P, RP11-402G3.5, RP1-172N19.1, RP3-465N24.5, UOX, XXBAC-BPG32J3.20, AC055876.1, IGKV1D-33, TRGV3, TUBA3E, IFITM4P, GOLGA8M, RP11-702H23.2, UMOD, CSPG4P13, RAB40AL, OR6F1, SAA2-SAA4, PYY2, GCSHP3, TSSK2,
SIGLEC6, AC027682.1, RP11-12A20.11, CTD-2313N18.7, UBE2Q2P11, PFN1P10, ST3GAL1P1, TRIM17, AC144568.4, AP002884.2, SERHL2, AKR1C8, RP11-403I13.4, SPDYE18, IGKJ4, HCG22, FRG2KP, RP11-508N22.9, AC073464.7, RP13-228J13.10, ZP3RP, PKD1L3, CA3, CACNA1S, CYP2G1P,
BPIFB9P, OR2C3, CSPG4P11, CADM3, RP11-506K19.1, IGKV3OR2-268, YTHDF3, MAGEB17, CTC-250P20.2, AC023908.1, OR10AB1P, OR5BA1P, RBMY2AP, OR52H2P, RPL29P23, RP13-210D15.4, RP11-55J15.2, TRGV5, RP11-192N10.2, SLC6A21P, PRR13P1, DPYS, KRT37, RP11-65N13.6, RNF126P1,
RP11-613H2.1, RP11-119J18.1, HMGN2P27, RP11-402G3.3, CEACAM20, FAM187B2P, RP11-404P21.9, AL365273.1, RP11-81A22.5, MT1CP, RPL23AP1, CATSPERZ, XX-FW81066F1.2, CHMP4A, XXBAC-BPG181B23.6, SYT14P1, AC010547.9, RP11-1280N14.3, TRGV4, RP11-73B2.6, VENTXP6, HSFY2, HMGN2P35, ENPP7P3, VWFP1,
GKN3P, KRT18P7, RP11-440I14.4, BMS1P3, NIPA2P1, FDPSP7, FAM25BP, DRC11L, PDE4DIPP4, RP11-474N8.9, SPATA20P1, PRSS44P, NBPF7P, PDXDC1, FAM238A, HPD, FAM90A12, MYH6, KCNK4, CAPN3, CTD-2575K13.6, CRP, HAPSTR1, PRIM2, RP11-433C9.3,
CDRT15, RP11-50E11.2, CALML3, NRN1L, LILRA3, SLC25A24P1, PRAC2, GS1-259H13.13, RP11-262H14.11, ENPP7P1, LINC02881, PPP1R2P2, ZNF729, RP11-741G21.1, SPTLC1P1, ZNF705EP, AF001550.9, RP11-346J10.2, TUBA3D, FAM25G, GLUD1P6, CTD-2007N20.1, RP11-454P7.3, IGKJ3, RNASE2
